Organism: Rattus norvegicus
Source: Alliance of Genome Resources disease annotations
Evidence codes: IEA electronic annotation

Associated genes (1):
- Pth (parathyroid hormone): implicated via orthology, IEA based on PTH (Hsa)

Disease: familial isolated hypoparathyroidism 1
A familial isolated hypoparathyroidism that has material basis in heterozygous, homozygous, or compound heterozygous mutation in the parathyroid hormone PTH gene on chromosome 11p15.
Identifier: DOID:0061150
Synonyms: Familial Isolated Hypoparathyroidism 1; FIH1; PTH-RELATED DISORDERS
Parent terms: is a autosomal dominant disease; is a autosomal recessive disease; is a familial isolated hypoparathyroidism
